Gene set: MP_ECTOPIC_BONE
Species: Mus musculus
Database: MSigDB 2026.2.Mm, Mammalian Phenotype Ontology
Description: the appearance of an extra bone structure at an atypical location
Exact source: MP:0014167

Members (11):
Acvr1 Anxa1 Bmal1 Btg3 Cnn1 Dlx5 Gnas Ltbp3 Mafb Pdgfra Sh3pxd2b
